Gene list: nfix
Organism: Homo sapiens
Source: Harmonizome dataset GeneRIF Biological Term Annotations
Set type: biological term
Association: gene-biological term associations from literature-supported statements describing functions of genes
Measurement: association by literature curation
nuclear factor I/X (CCAAT-binding transcription factor). The protein encoded by this gene is a transcription factor that binds the palindromic sequence 5'-TTGGCNNNNNGCCAA-3 in viral and cellular promoters. The encoded protein can also stimulate adenovirus replication in vitro. Three transcript variants encoding different isoforms have been found for this gene. [provided by RefSeq, Aug 2012] (NCBI Entrez Gene Database, 4784)

Genes (5):
- GFAP (glial fibrillary acidic protein)
- MSRB3 (methionine sulfoxide reductase B3)
- NFIX (nuclear factor I X)
- RAPGEF2 (Rap guanine nucleotide exchange factor 2)
- SERPINA3 (serpin family A member 3)
